Organism: Homo sapiens
Source: Harmonizome dataset COMPARTMENTS Text-mining Protein Localization Evidence Scores
Set type: cellular component
Association: protein-cellular component associations from automated text-mining of biomedical literature
Measurement: association by text-mining

Genes (2629):
SYP CHGA TYR ACR SYN1 INS SYT1 RAB3A NSF LTF SLC18A2 POMC SCG2 CHGB RAB27A MPO ACP3 VAPA DNAH8 VWF NPS DBH SST SV2A SLC17A7
VAMP2 TYRP1 LAMP1 PRL CPE ZP3 PMEL TF CALCA ARF1 STX1A MYO5A GCG SLC18A3 GAST SELP SNAP23 ATP12A ATP4A CGB3 CGB8 CGB5 CGB7 ALB DNAJC5
FTH1 FTL RPH3A CD63 TH TAC1 SNAP91 SLC17A6 RAB3D CALM3 CALM2 CALM1 STXBP1 GP2 DECR1 LYZ NPY PF4 MLPH PENK SYN3 ENO2 CTSD MSH6 MARCHF7
PPY PAM CCK VAMP3 SLC32A1 SCG5 UNC13B DNAJC6 CMA1 CTSG F8 NPPA RAB1B PPBP SYN2 AMPH ARF3 SV2B TFRC RAP2B ZP2 SAR1A REN EXOC3 CSN1S1
DCT GUSB ABCA3 SYT2 TRH VAMP1 EEA1 ALPG ALPL ALPP SH3GL2 NAPA NGF SEC13 HSPA8 HPS1 SYT4 SPAM1 SYTL4 GNRH1 PDYN STX4 PLA2G1B SLC17A8 EPS15
ELANE UNC13A VAMP8 PRTN3 AKAP13 SYNJ1 EPX CDKN2A MGAM SRGN MYO1G BSN RIMS1 IAPP AVP SV2C ZP4 ABCA12 FURIN SFTPB PCSK2 ACRV1 RAB1A SLC30A3 STX6
DNM1 SEC24B SCG3 SYT3 SFTPC VIP ITGAM RAB27B BDNF MLANA AP2M1 CHAT CTSB SYT7 RAB38 RAB3B AP2B1 CPA6 PTPRN CEBPE MITF GRP ANXA7 RAB5A ARHGAP45
CPB1 ANXA2 RAB3C AZU1 RAC2 CEACAM8 STX3 NTS LAMP2 COPE HPS3 SLC11A1 CAT STON2 TGOLN2 TES ACHE GAD2 RNASE3 SYNPR ARF6 CPA3 OCA2 CDC42 PROS2P
SRC CD46 KIF1A CLINT1 HLA-B GOLPH3 EXOC6 AP1M2 PNMT BLOC1S6 M6PR AP3B1 RAB2A EXOC2 CYTH1 ZP1 PRF1 HAS1 PTH STX2 ATP11A CD4 BPI DNM2 SLC30A8
VAMP4 RAB8A HLA-A TG ATP6V0A1 HDC CTSL FLG COPB2 PLOD1 TNF F2RL1 MRC1 RALA SNAPIN SYCN SNAP25 VGF PCSK1 FN1 EXOC7 CD34 SOD2 GAK GPR143
SOX17 FIG4 CTSS CAV1 ANXA4 CD79A GHRH SPAG9 MMRN1 CRH NT5E RAB32 STX5 PPFIA3 CTRL TLR2 CR1 HBA2 RAC1 DPY19L2 UNC13D HPS4 HBA1 MNX1 YKT6
ADCY2 PPFIA1 GAL RAC3 CSF2 MYO7A AKT1 SCAMP1 C5AR1 PLEK CRISP2 SCAMP2 CLCN3 CAMP PLAT ANXA1 CADPS2 CPLX1 SLC24A5 CXCL8 LPO EXOC5 MYO6 DCTN1 SYT6
GLB1 ARRB2 GSTA2 GPNMB PGRMC1 PLD2 PYY NDUFB11 BPIFA2 RNASE2 KRT38 GSTA3 GSTA4 GSTA1 SYNGR2 CANX OTOF RHO HSPA4 CLC B3GAT1 PI3 ARRB1 HPS5 IZUMO1
ZPBP ANXA6 DTNBP1 FOXM1 IRGM SERPINA4 CORO1A ACRBP ACE VPS53 GSC2 PCSK6 HSPA9 HIP1R FOXA2 MC1R CAPS2 PLD1 KLK11 SLC18A1 LORICRIN STXBP3 RABEP1 HIP1 ARF4
VPS54 ARFGAP2 STXBP2 IL1B LMAN1 ADAMTS13 ANGPT2 ESX1 TCP11 IVL RAB26 TSHB LCN2 SCFD1 NCS1 SNX9 EGFR SPATA16 SYK IGF2R ADRB2 LYST FGF2 SEC24C KLK1
DDC CPLX2 ITGA2B SYT11 APOE CD68 LDLR SYTL2 VCL PCSK1N SVOP ERC1 SFTPD VTI1B TGFB1 CLTB PIK3C3 SLC45A2 HPS6 NECAP1 EPN1 RCAN1 SERPINB1 GDI2 ATP7A
VPS52 ADAM2 GGA2 FLOT1 SYT5 MYO5C STX1B PRDX6 USE1 CARD17P SLC11A2 USO1 AP1S1 HLA-C CALB1 ICA1 KIFC1 BCHE PCLO GH1 BLOC1S5 ANXA5 ARF5 PROM1 MARCKS
HTT CTSC TSPO VPS33B OPRM1 GPX5 NCAM1 PTPN9 GOSR2 AQP5 CHRD GPX4 RNPEP KITLG TPH1 ACTA1 PICALM GHRL ASTL GGA1 BIN1 RAB37 RILP LEP SYNJ2
THBS1 GBA1 NTF3 HCK ZAN CFTR RAB28 CA2 RAB11A RIMS2 ARFGAP3 ADM TCN1 PACSIN1 GPX1 SLC30A10 PRSS1 SPACA3 F5 MUC5B PLG MLN G6PC1 CD44 APP
ITSN1 MYD88 SYNRG SLC6A4 CD55 VAMP7 PLCZ1 GOPC FCGR2A SCIN DNM1L REG3A OVGP1 PVALB LRP2 SEC23A CALR AP1M1 FAM3C SPACA1 DNAJC5B KIF5B MYRIP PTPN11 VPS33A
DAB2 RGS19 MREG SAG ATP6AP1 RNASEH2A SLC30A2 ADCYAP1 MIXL1 F2R MGAT4C PCSK4 MAP2 MFGE8 RAB18 SEC24A NKX2-1 TP53 SYT9 REG1A PNLIP INSR SLC30A4 MMP9 ICAM1
LYZL4 FGF7 EHD1 TLR4 CTSH PTPRD NIPAL4 AP2S1 CACNA1B CDK20 MIA3 CPA4 SCGB1A1 PTPN3 RAB10 SLC10A4 CAV2 KLK8 PICK1 HSPD1 STXBP5 SLC25A16 PTPN12 BMP4 RAB43
PRKD1 DNMBP INPP5D CPD KRT83 PACSIN3 CD86 PNN TMEM79 PLA2G2A IGF1 P2RX1 STX7 RAB3GAP1 GIPC1 BLOC1S3 PGR GNAS ANPEP TLR9 MMP8 CADPS AQP6 RAB21 DKKL1
CTTN GCK SGTA ERVW-1 AQP2 RAPGEF4 KNG1 NOTCH1 TMED10 GAP43 SHH BET1 OCRL ACTB HRAS SEC24D SYBU DMBT1 COA8 RAPGEF3 SYT12 PLA2G10 AFTPH NLRP3 DMXL2
GSN CSNK2A2 GSC DRD2 OXT MYLK ACP2 ANXA3 CDK5 RCAN2 ACTG1 AAK1 COPA SYNGR3 RAB34 CLTC SELL SELE GFAP GZMB SPINK5 TGM1 KRT37 RAB33A HCRT
EDN3 CAMK1 TMPRSS15 VEGFA ARPP21 B2M RAB23 EDA CXCR2 OTX2 ABCC8 DNAJB6 ARHGAP1 STATH ITGA2 WDR72 GNAQ RESP18 VPS16 PDGFRA ATP8A1 CCIN STX10 LRRK2 SERPINE2
REM1 MYO1E LNPEP THBD PGC ALOX12B FCGR3A GAD1 YES1 CD9 PATE4 TUBA1A CALB2 CTSV SMPD1 PCSK7 ENTPD5 ARFIP1 FUT4 SCARB2 CLGN AMY2A FGR ARSA PATE2
IL5 DCXR PIP5K1C AQP12A RHOB IGKV1-17 PI4K2A RAB20 PKDREJ PFN1 ESR1 CYBA SLC6A1 KRT36 LYZL6 ITPR3 DNM3 PEBP1 SLC2A1 CA6 CASP3 KLK3 WNT3A ATN1 STX18
RALGDS COPZ1 PCNA NGFR SORT1 DNAJB1 AP1S2 ANK1 FOS ATG5 RALB PAX6 FGF1 CERK NLGN1 CD59 SPA17 TRPV1 SCAMP5 MCM8 COPZ2 CREB1 NES RAB11B CHRNA4
SEPTIN5 CDIPT GDI1 ITPR1 PIP4K2A CSNK2B KRT20 SEC31A AQP1 PLA2G5 TEX101 KLK7 LGALS7 SCYL2 SVOPL CDH5 STX16 PLIN3 THY1 OR1J2 TFAP2A TRIP10 AP3D1 WASL IL1A
IL11 CDH1 FMN1 ZDHHC17 F3 SERPINC1 NPC1 CAMK2G NLRC4 SNTB2 SPINK2 PIGR PITPNB GRK2 MBTPS1 CATSPER1 MELTF CD177 INSM2 ANKRD27 SNX19 SPESP1 ANXA11 SUPT20H AHNAK
TPSAB1 ALLC IL2 PFN2 COX5A CD80 MBP GLIPR1 CDH2 CD36 SLC17A9 ARHGDIA EZR SLC1A3 RABAC1 SRI UGCG AP2A1 ENTPD1 SCAMP4 IL6 VPS39 SDF4 NBEA EXPH5
SELPLG GAPDH NME2 KRT7 GSTM1 GDNF AIM2 SNCB AMELX SCARB1 CCL2 GIP SPACA4 NOS3 LAP3 LYN CABIN1 SH3GL1 COG4 DUOX1 MIA2 AMELY KCNK3 SYPL1 CA1
SYT10 RIMS3 LALBA UMOD ECRG4 BCAP31 KIF1B GPHN SSTR2 FYN COPB1 PLIN2 IL4 FOXH1 ABCA1 MYO1B DYNLT4 AFP MYO1C TIMD4 KLRC3 PRSS3 WASHC4 PF4V1 FXYD1
INPP5A LMAN2 EXOC8 SEC16A CYB561A3 SAA1 PRKN CYP51A1 PI4KB CELA1 PTEN AGT CD99 INPPL1 GHSR BICDL1 HGS RAB41 GPR162 PFN4 DPEP3 CST3 GGA3 SPP1 TTR
DEFB4A MAPT DPEP2 SLC5A7 TAP1 WAS SLC35D3 ECE1 PTGDS SAR1B SNCAIP ATG7 PHF13 ACSL4 BHLHA15 MADD AGTR1 CDSN VPS18 P2RY2 CAV3 VPS11 STXBP4 RAB6C EDN1
NTF4 DNTT PLA2G4A DEFA3 CGA SRCIN1 SPARC DPP4 NPR1 ARSH ABR GLUL F2 KTN1 NPC2 GNA15 PIWIL1 CLIP1 CARD9 P2RX4 CTLA4 PTPA PTBP1 SRPX2 MBOAT2
SCYL1 CRISP3 GOT2 ENTPD4 KDELR1 BICD1 ASIP SEBOX CASK OSBP TFF1 RACK1 GNA11 PTBP2 STAB2 TFF3 HLA-DRB1 BECN1 EOMES GRIP1 FLT1 SLC35A1 ENTPD8 MIF4GD KIF3A
TBC1D10A GSTM5 CXCL1 AP2A2 NPDC1 B4GALT6 CFH SLC24A4 LCK CTSE RAB22A SEPTIN3 RAB15 LGALS3 SLC9B2 ATP6V1F VCAM1 CABP7 TFF2 RAB4B ITSN2 WBP2NL GOLGA3 DEFA4 PRAF2
ZNHIT2 ADCY10 P2RX2 GP6 LRPAP1 PKM SHBG GCNT1 SCAMP3 REST KCNJ11 ACSM2A ATP6V1H FSHB SLC30A1 HYAL4 KRTDAP C3 ARHGAP18 DEFA5 CHPF RAP1A SC5D ST8SIA6 TNP2
CHN2 PPIB GRM7 L1CAM DUOX2 PRM1 PRUNE1 CA4 SAA2 GUCY2C PLAU TPM1 TJP1 PTCH1 TECTA PLD4 PER2 TLR7 NEXN MRPL58 NPPB EQTN MARF1 GNAT3 GRB2
P2RX7 GMIP APLP2 MUC19 SH3GL3 FABP9 IL2RG GOSR1 NOG ADA ZFP28 SLC9A6 SERPINB6 PCLAF HMGA2 PPP1CC MELK TESMIN ARHGAP26 FES SLC35A3 MORN2 CXCL12 H1-7 ADORA3
CPA1 WASH7P KRT14 TXNDC8 CEL RAPSN LEPR SERPINE1 TBX1 WASH6P CORT KIF13A SPX ELOVL4 RND2 GDF5 RIN3 WASHC1 RTN1 MME COPG1 TRHR ALOXE3 ECE2 GNRHR
SLC17A5 GZMA FCGR1A TSSK2 ARHGAP23 DYNLT2B G6PD PGAM4 NDUFAB1 DBNL NLRX1 MAOA PAEP RER1 ZNF787 PER1 CALCRL KDR HLA-DMA CD38 FGF8 TPST2 MUC6 AHRR RYR1
TPD52 MTOR GCNT4 HTRA1 SUCLG2 SEMG1 PLLP CTBP2 S100A9 PPT1 APOB METTL13 WRNIP1 UNC13C HK1 POTEI CLEC7A CCZ1B CCZ1 SLC1A2 BOC ZDHHC3 BCKDHA RBP3 BNC2
MAPK3 ERC2 ACT SI WASHC3 PATE3 LYZL1 LYZL2 VSTM2A CAPN11 ARFIP2 LPCAT3 COPG2 MUC1 ATP7B COG6 PTHLH POTEF PACS1 CEACAM6 UGT2B17 A2M ARHGAP20 ARHGAP25 ARHGAP12
ARHGAP19 SRGAP3 ARHGAP22 ARHGAP9 ABCA7 SRGAP1 ARHGAP6 CORO7 ARHGAP17 SLC34A1 CHN1 RABGGTA ARHGAP27 ST8SIA5 AP1G1 PIK3R1 CASP14 BLOC1S4 UTY ARHGAP15 SLC40A1 SYT14 ARHGAP24 ZNF85 IGLV1-50
ARHGAP5 CNIH4 RHOU BATF2 NMS DYDC1 MNT NAPG XDH RAB5C DDHD1 TMED2 NAV2 SEH1L ARHGAP21 CSF3R DEF6 NUP85 SLC35F1 MERTK HPD STPG1 MCAM CD209 ASAP1
HAL KCTD7 GPAT2 SEC23IP DRG1 CHKA GRIA1 ARHGAP4 PEX11B CHDH ADAR PI4KA PAH PIK3R2 PPA2 ERGIC2 MAFG CD1B FPR1 NCBP1 AP1B1 SMR3B AP3M2 CSNK1G2 INPP5K
FGF22 AQR ARHGAP10 ZBTB14 MIDN PIP5KL1 CLEC3B FA2H DENND4A STARD8 AGBL4 EXOC3L2 SH3GLB2 NOS2 CD1C CAPN8 RBFOX3 NUP107 SPNS3 SEC14L1 P2RY14 SYTL1 RAB7A STX19 SNCG
CSNK1G1 MAMDC4 SLC2A8 EDEM1 UNC93A MCFD2 AGAP1 WIPI2 PRB3 GPAT3 EXOC4 LYVE1 VIPAS39 SLC22A25 SLC2A12 FBXW9 UGDH TAPBP TOR1A NBR1 ADSL AZIN1 PRDM11 ABCB11 RFK
GRIN2B RAB31 PRSS58 TSPAN7 SEPTIN6 ITLN2 LDLRAP1 KLHL12 SLC22A24 RUBCN SERPINA3 C19orf48P SLC6A17 GIGYF2 PDPN POU4F2 HAND2 CTSZ GPAM ARCN1 PHF5A CCL26 ALX1 ARFRP1 CELA3B
POU4F1 MUSK SLC22A23 DPH2 DOC2A ST8SIA2 SEC31B CTBP1 WDR7 TSR2 DAND5 GPR15 OSTC TREML1 KCNC4 CRLF3 AP1S3 VMP1 USP9X RPH3AL MPPE1 NTSR1 SNX21 ABL2 SLC4A8
ALX4 MICAL3 PHLDB2 BCAP29 NKD2 MYSM1 IGLV9-49 RASD1 RNF25 DKK1 SYNGR1 CXCR1 SNX33 CYBB WIPI1 NCDN PNCK GRIN2A CDK16 ASPSCR1 SFTA2 MT3 GP1BA PPBPP1 PTF1A
SLC6A5 MEFV ISL2 STX17 NIPSNAP3A CYBRD1 NECAP2 PRDX5 LHX6 IKBKG SYS1 ATP6V0D1 STON1 UBQLN3 CD40 UBAC1 CCDC88C ETV6 TRIM9 LRP5 MIP HPCA RAB17 TLR6 STAB1
DRD3 POU3F2 ARMC9 GRM3 GPR155 BTBD9 PGAP1 TFPI SQSTM1 TMEM45A TLR1 CHST7 PIP5K1B SLAMF8 LHX1 DHX9 XG IL31RA PIP5K1A ECI1 TSKS ZNRF2 KCNK9 APEH ALDH3A2
PCDHA3 NF1 FBXL20 TRPM7 DCLK1 NRXN1 CLIP2 CPM MSH4 NKD1 SGTB GLS2 RBSN STARD13 ZIC1 CST9 KIRREL1 SOX2 BLOC1S1 A2ML1 LRBA HAP1 PRSS45P CALN1 MON2
TMEM176B RAB8B NCAPG MTBP NUP133 KCNJ13 ATP6V1E1 NRN1 SMCP SPECC1 FCGRT PNPLA2 TLR8 SLC9A7 THEM5 GCNT2 AP3B2 SCRG1 ATG4C P2RX3 MON1B KLK5 KIF1C DLG4 RILPL1
PDE4C GNL1 ACTG2 ZNRF1 CSTA ZBTB20 VAV1 PAX4 CDC16 RACGAP1 GGN NCF4 EXT2 EDNRB BTC SLC35G5 NOX5 WDR36 TEKT1 THPO DHFR KRT5 SPINK13 VAV3 KRT32
DNAJA2 PAX3 NUP37 ARAP1 HELB SCNN1G NUCB1 SHROOM2 CLPB KRT35 ZFYVE26 EXT1 RAB36 NASP MAT1A TPO KLC2 PDXP KLF2 GLIPR1L1 ST6GAL1 KIFBP SHD BAGE2 TRAC
EHD2 ATP6V1G1 BNIP1 RBBP9 CPVL CDK13 TLR3 LCN6 NAIP CAGE1 PMCH THOP1 FLNB RAPGEF5 FPR2 UXT PDCD6IP FUT5 BSPH1 KIF25 LYPD4 RDH5 CAPN7 NRDC SIGLEC7
PEG3 B3GALT4 TTC29 SLC48A1 IFI30 RIMBP3 LYPD1 VDAC2 NPTX2 KIF5C ANXA8 MAGEA3 UBR7 COG8 H1-6 HLA-E VANGL2 TBC1D20 FCHO1 ANXA13 TBP FOXN1 AP1AR ADORA2B SH3KBP1
PRCC MAFF CALCOCO2 SLC25A29 MB GOLIM4 LDHC MARCKSL1 AQP8 CLN8 CBARP RAB6A OXER1 COG5 GNPDA1 ODAPH BPIFA1 CYTH2 GBP5 WDR83 CD207 GCM2 SSX2IP ALOX5AP KDM5D
LRRN3 DBN1 PSMB7 TSR1 ST8SIA4 EDF1 LBP RILPL2 ULBP2 ZNF77 ATF1 IRX2-DT EPN2 KLC3 MIR203A LY75 CYYR1 S100A8 CWC15 RAB11FIP1 SYTL5 SREBF2 INPP5B FNDC3A KRT75
ATG13 ADCYAP1R1 VSIG4 CLPP ANTXR1 ELMO1 SLC10A1 KRT15 ETV1 RBKS ADRA2B YWHAB PPARGC1B IL10 SLPI EPGN BOLL COG7 TPST1 CD40LG SPINK1 BCL2A1 LGMN NOD2 MAF
SETDB2 SCRT1 PLXNC1 TBC1D10B PLEKHB1 UGGT2 AMPD2 MAP9 GOLGA5 DHRS2 MAN2B1 VIT MYO1A GCA SRRM1 MGAT5 SPR TNS1 OTP MCOLN3 RAX2 ALG12 MS4A2 MALL PLCB1
NLRP10 IRF3 EVX1 C5 G2E3 MSX1 PADI6 WDR11 CD276 ANKRD49 APLN CYLD HVCN1 CYP46A1 CLVS1 DPP10 EIF4E1B TFG NANOG ABHD14A CCL3 CCKAR SKIC2 SKIC3 CEBPD
FOXB1 CHM FRY RNF19B GAS6 OGDH ZDHHC13 RHAG BATF3 GRSF1 STING1 MRAP HPSE PDE1A SLC1A4 IRF8 MSI2 SMPD2 SCARF1 DLX1 KLK6 FLG2 DEFB103B ANAPC7 IRF2BP1
LY96 RUNX1 ITPRID2 PROC BCS1L PPP1R12A RIC3 ATG2B OGT NRL PRRT2 GAPVD1 CLCN2 MYH2 ATP6V0B CD1D RHOQ HCFC1 FDXR STX11 CAPN1 SNRNP40 DDX53 SLC22A20P TSC2
FABP7 PCCA CRTAC1 SLC30A7 SMAD5-AS1 GLS ZG16B PIGY LMX1B REG1B OPHN1 DAZL ATP6V0E1 ATP1A4 TRAPPC2 MARCHF8 GCDH CAMTA1 MMGT1 RICTOR PRND SEC23B GYS2 ABCC4 PIGA
NYNRIN MYO10 PROS1 PRG3 WNT3 OLFM4 MSMB TCIRG1 HOXA1 APLNR CA8 CD83 FDFT1 MIR137 SOX3 B4GALT3 B4GALT2 IGHG2 PKNOX2 DENND2B NANOS3 CASD1 EEF1B2 MTR RFX1
FETUB LHX8 BST1 GSTO1 PSEN1 DSG1 CST4 RAP2A DPEP1 KRT80 EPHA3 CCNB2 ABCC5 CYP4F22 SLC26A2 DSC1 RUVBL1 ANGPT1 CSNK1D CCDC27 B4GALT5 TRAPPC9 BMP2 TNFRSF10D MSX2
MYDGF SMAD2 DOCK2 LAMP3 DHX36 SCNN1A GDF9 TRIM33 PPCDC THBS4 GPHRB GPHRA ETFA IMPACT ELOVL3 HRNR PRDM14 HDGF CCL3L1 GTF2IRD1 HOXD4 LRRC38 ALDH1A3 DICER1 RFC3
MYLK2 JMY GOLGA2 ARL6IP5 NPM2 EXOC3L1 RFC5 PGLYRP1 RFC4 SOX6 BLVRB PREB DPY19L3 CHSY3 HECW2 STS ATP8B3 UAP1 PNMA6A FGF4 HSD11B1 DCHS2 CERS2 POMT2 TMEM190
FAM8A1 PPARA SLC2A4 WNT2 DOCK5 FNBP1 PFKFB4 HSPA2 RFC1 MYOF CCL17 TNFRSF21 PYCARD USF2 CTRB2 ELSPBP1 MYO5B DENND4C SLC35A2 FRZB CNOT1 MAP3K11 VNN2 CCDC88A ISL1
PCTP ABCF2 TNFRSF10C HYAL3 EGLN1 ALPK1 FUT9 AKAP4 TXNDC17 ATP5F1E LILRA6 IGFBP7 DMBX1 CHST8 HOXD10 SLC35B4 PLA2G12A WBP2 B4GALNT2 DCAF7 MIER1 WDFY2 CLASP1 TRIP12 BOD1
VARS1 RFC2 ENOX1 ESAM ITLN1 STK31 CNGA1 ROR2 MAGEE1 SEC22C RAMP2 CYLC2 DRC9 CUX1 SAC3D1 WNT1 DLX5 MARCHF11 LY9 PHF7 NRSN2 IQGAP1 SYT8 CLPS NPC1L1
CER1 RPTN RECK MTO1 TALDO1 FBXO43 VASP DDX56 TBX6 REEP5 SPAG8 SH3RF1 UGGT1 ABCB1 NGB NACA3P DEGS2 TREX1 AMT SIX6 CTRB1 SATB2 RAB2B PHTF1 PAFAH1B2
MLF2 CES2 LIG3 GADD45G ARPC2 FDX1 PAFAH1B3 TNP1 YJU2B ZNF436 GBA2 MIR4315-2 MIR4315-1 EMSY GPR83 PLA2G3 TMOD4 ATP6V1D AATF KIFC2 RTN4R ATOX1 GLRA3 SPANXA1 SPANXA2
TRIM21 TRAP1 KCNK6 PTX4 BMPER PLVAP TIE1 AVL9 GLIS2 RPE65 ADGRL1 UNC93B1 F7 GLO1 UHMK1 FASN CLASP2 PSMD8 GCSH ABHD5 CUBN RBM23 RORC SP3 SLC13A3
SEC22A GLRB DPAGT1 GFI1 GLG1 PIKFYVE SERPINA1 HLA-DRB4 HM13 UCHL3 VPS13A SNAP29 RAB40B SOCS5 ANKH AKAP8 TNFRSF11B TEKT3 B4GALT1 LRRC59 MMP25 FANCL DEFB103A PROK2 MSI1
GABRA1 LIPT2 APPBP2 EHMT1 RUVBL2 TYSND1 PRM2 EPB41 SUN5 HOXA2 RD3 SPRR3 STOM ING3 PDGFB CSTF2T CLK3 FUT6 SHC1 COL11A2P1 ABCG1 COL11A1 HOXB9 DEFB126 HLA-DPB1
EPS8 KRT31 AQP11 ERF C7 AZGP1 SERPINA5 HPN CRYZ CSF3 ZPBP2 KPNA6 XPNPEP1 WWP2 MFSD8 BHLHE41 ENG CLEC11A HYAL1 CAMK4 PIGB PRKD2 ATG9A BMI1 COL3A1
DLX3 MPL TCOF1 MIA ADAM9 ADAMTS10 RUNDC3A EPPIN RANBP9 GPR32 SOS1 CBLIF TMEM11 WNT4 HLX UCP2 GGNBP1 H1-1 MAPK10 BMP5 TBX2 INHBA MAP2K1 FTCD PAX9
CARTPT PTPN6 MAN2A2 ATP2C1 EYA1 CYGB TRIM32 MTA1 RBBP5 DDX1 CAPZA3 OPRK1 DYRK1B ARPC3 CD300LB CR2 CYB5R3 EBAG9 LGALS1 PPP1R14A TGM6 SH3PXD2B C1QBP RASGRF1 CATSPER4
KCNB1 LCN8 TPT1 PPAN CST6 SCAP PROX1 SH3GLB1 SLC25A20 CYP4F2 RLBP1 SLC2A11 OTOG CHPT1 SLC39A3 FLOT2 CIDEB MBL2 RGS9BP BBS2 ST3GAL5 TECR RPL8 PMP2 GALNT3
IL33R BICD2 BTN1A1 GADD45A DVL2 DLL1 GSAP TP53INP1 VDR PRCD PTPN7 NMU SELENBP1 ILF3 BEAN1 DDX4 HLA-DQB1 PLA2G2D CREM MAFB C4BPA COLEC10 DUT TBC1D4 AMER1
SMAD4 EMILIN1 PZP INSIG1 RAB33B CIDEC FGF3 TRPC7 DSC3 HOXA5 HCRTR2 XPNPEP2 CATSPER3 CKB MALT1 ADAM15 KRT9 PLAUR EXOC1 PGF CFC1 NEUROG1 SPAG11A CYP27B1 GATA1
ACO2 ETF1 NOTCH3 RPS13 KLKB1 PFN3 RPL19 DYM YWHAH CALR3 SREBF1 ENTPD3 TLN1 CCNB1 STMN3 USP8 ASPA PINX1 DUSP9 LPA SPINT1 CCL18 SLC7A4 MYCN PTGDR
ACVR2A TFIP11 PDE4B NOTCH2NLA PLBD2 ENPP2 PHF21A PHOX2A HIF3A KIF21B GSX2 CABP1 CD47 LAMA5 NCF2 A4GNT NOTCH2 TMPRSS13 BMP7 LDB1 SLC3A1 CSH1 OLIG2 SZRD1 PPARD
PLA2G15 CPB2 GDF2 SPAG11B DMRT1 NDN JAM3 CARS1 BTG3 MRPL13 GNPAT DGKD COMP SLC25A17 RGS1 HSF1 CRCP SEC61A1 GABBR1 S100A10 PKN1 FOXC1 CAPN5 CEPT1 HYAL2
RAB24 BSCL2 C4B KCNQ1 PGM1 PRDX4 NDST2 RLN3 HAVCR1 CSH2 PTPRN2 GPX2 TCHH GLA ASCL1 CTBS GZMH NDUFA5 C2 APC OSGEP GRK4 ALPI DRD4 CSPG4
SEC16B ADORA2A MAL CYP1A2 CLN3 SOX1 KRT16 ABCG2 SPAG7 SIGLEC10 GZMK STK17B CFD MUC7 GANC FFAR2 SPTLC2 PHB2 NUP153 FGF5 ENGASE AGFG1 DUSP2 CLNK PLIN4
SFRP4 EPS15L1 SGMS2 RAB5B EN2 NLRP4 PRICKLE1 NT5C1A LVRN CDON DDX3Y DDIT3 DBT TNFRSF11A TPM3 ITGA6 NOTCH4 GPS1 PDGFA KCNJ4 SERPIND1 SNX17 ZFX CDK5R1 DUSP14
PATE1 RNASE6 SNX3 TAC3 SYNC NT5C ACTA2 ACTR2 SEPTIN7 SYT13 POU5F1B AURKAIP1 SAV1 CAST MRM2 DNAH3 FOXC2 SPEF2 DDOST ARSL IDH2 SRSF10 MAPK8IP3 CSNK2A1 TPSG1
PAX8 NAPSA UTS2 DKK3 SNPH FRS2 LXN CD69 LARGE2 CAND1 ECSIT HRG SHANK3 CCL24 MTMR4 SLC6A2 STAT3 TRIP11 ECM1 PAK1IP1 EMP1 TRIM3 SLC30A5 SYCP3 PIGG
MCRIP2 MRC2 MRPS7 CRHBP TARP CUL3 HTRA3 NINJ1 GGT2P FYB1 OSTM1 KCNC1 ASIC1 MTHFS GJB6 MMP12 MAST4 SLIRP DRD1 PGAM2 STRA8 AQP7 SCN3B IGLL5 CCL7
RASGRP3 IL4R EXOC6B MECP2 YWHAG CD19 PAK1 AASDHPPT CCL21 MRS2 SNF8 SGIP1 ABAT PKD1 CLIC3 CDC25C KIFAP3 TEKT2 SERPINF2 UBASH3B TTYH1 RPS6KA3 TIRAP VDAC3 TP53I3
IL13 LIPI VDAC1 ADGRG2 TNFAIP2 ADORA1 SNED1 RAB13 CD1E CLDN18 DBI LGALS4 ARSD CATSPER2 CD2AP RYR3 GOLGA4 LIPA TNFRSF10A NEUROD1 EFEMP2 GNB5 IL3 CSAD INPP4A
SRR CDK11A CDKN2B OSBP2 PDE4D RAB9A PDX1 SHANK2 GRB14 CHRNE MIR210 SIX3 KLF4 POU2F3 DLG5 MAEL DGKB PER3 NR6A1 INPP5J WFDC2 GGT1 OCIAD1 NDST1 SVIP
SLC6A3 TFR2 SCGB3A1 NKX2-2 PACSIN2 BASP1 AIRE GDF6 RAMP1 UBE2S ITPR2 SGSM3 NLRP6 IDE EPCAM CCNE1 LARS1 GTF2I SLC20A2 SBDS VEZF1 SMN1 FOXL2 CCL22 CNOT2
SIL1 CNTN3 DPP7 CLEC9A SLURP1 REPS1 USP14 CACNG2 GRM2 PDP1 NACAD HADHA PODXL MRPS31 DPP8 EWSR1 VSX1 FST BPGM TFDP3 CLCN4 SCGB3A2 PIK3R4 AMACR DPP9
PGAM1 FYCO1 CPNE1 SSR1 OCM BMP1 HNF1A PSMC1 SLC8A3 PNOC SNRPD2 PSMA2 NDUFB7 BMP15 SH2D1A UPF2 SHROOM3 FZD8 DUOXA1 RNF19A PRAME ERP29 H2BC26 NOX1 H2BC18
H2BC5 H2BC9 TNFRSF1A TFEB RCC1 S1PR3 PLB1 H2BC7 H2BC4 CLEC12A HERC1 IFITM2 CCM2 NAGLU H2BC1 GLUD2 RAP1GAP UBE2I C4A ARID1A HACL2 PRKACA PSMB4 MGLL ADGRV1
CACNA1G TNKS2 SULT1E1 ABCG4 CD48 COL18A1 FCN1 ANKLE1 PEX3 FSCN1 PKD2 HMMR TPPP SORL1 AOPEP SLC9A5 KCNJ3 IRF1 MAP1B IL22 LNX1 KCNC3 PDCD4 RNASE1 GLRA1
IGSF3 OCM2 CEACAM3 ANTXR2

Gene list: cytoplasmic vesicle
A vesicle formed of membrane or protein, found in the cytoplasm of a cell. (Gene Ontology, GO_0031410)
